# Lung v1-L2-Lymphatic

Organism: Homo sapiens
Source: Enrichr library Azimuth 2023
Set type: marker genes of a cell type
Resource: https://azimuth.hubmapconsortium.org/

Genes (9):
TBX1 IGFBP7 PROX1 PKHD1L1 MMRN1 TFF3 TFPI TIMP3 PPFIBP1
